Compounds and their targets, Probes & Drugs
Organism: Homo sapiens

PD187007: MMP1 (biochemical pActivity 5.94)
PD181748: MMP1 (biochemical pActivity 6.04)
PD182104: MMP1 (biochemical pActivity 6.04)
PD129105: MMP1 (biochemical pActivity 6.08); MMP9 (biochemical pActivity 7.58); TIMP3 (biochemical pActivity 6.68)
PD119546: MMP1 (biochemical pActivity 6.5); MMP13 (biochemical pActivity 8.92)
PD006086: MMP1 (biochemical pActivity 7.01); MMP13 (biochemical pActivity 8.1); ADAM17 (biochemical pActivity 7.17)
PD008190: MMP1 (biochemical pActivity 7.16)
PD187411: MMP1 (biochemical pActivity 7.48)
PD187441: MMP1 (biochemical pActivity 7.48)
RS-104966: MMP1 (biochemical pActivity 7.64)
PD187420: MMP1 (biochemical pActivity 7.66)
PD187442: MMP1 (biochemical pActivity 7.66)
Ro-31-4724: MMP1 (inhibitor; biochemical pActivity 7.4)
CM-352: MMP10 (inhibitor; biochemical pActivity 7.82); MMP3 (inhibitor; biochemical pActivity 7.92)
PD181728: MMP12 (biochemical pActivity 4.9); MMP2 (biochemical pActivity 5.51)
MK-3281: MMP12 (biochemical pActivity 5.08); PRKCA (biochemical pActivity 4.23)
PD182418: MMP12 (biochemical pActivity 5.11)
PD179687: MMP12 (biochemical pActivity 5.35); MMP13 (biochemical pActivity 4.02)
PD182417: MMP12 (biochemical pActivity 5.45)
PD182387: MMP12 (biochemical pActivity 5.47); MMP13 (biochemical pActivity 4.28)
FP-020: MMP12 (biochemical pActivity 5.56)
PD119548: MMP12 (biochemical pActivity 6.17); MMP8 (biochemical pActivity 6.56); MMP13 (biochemical pActivity 6.76)
PD180945: MMP12 (biochemical pActivity 6.35); MMP2 (biochemical pActivity 5.78); MMP9 (biochemical pActivity 5.27)
Phenylhydantoin: MMP12 (biochemical pActivity 6.54)
EEC: MMP12 (biochemical pActivity 6.92); MMP8 (biochemical pActivity 6.95); MMP2 (biochemical pActivity 6.12)
PD182402: MMP12 (biochemical pActivity 7.07); MMP13 (biochemical pActivity 5.61)
BAY_694: MMP12 (biochemical pActivity 7.1)
(R)-MMP408: MMP12 (cellular pActivity 7.72)
N-[(4-methoxyphenyl)sulfonyl]-D-alanine: MMP12 (inhibitor)
N-oxo-2-(phenylsulfonylamino)ethanamide: MMP12 (inhibitor)
PD004890: MMP12 (inhibitor)
N-(biphenyl-4-ylsulfonyl)-D-leucine: MMP12 (inhibitor)
PD005556: MMP12 (inhibitor)
CP-271485: MMP12 (inhibitor)
PMID22153340C20: MMP12 (inhibitor; biochemical pActivity 10.0)
PMID24900526C5: MMP12 (inhibitor; biochemical pActivity 4.89)
PD083442: MMP13 (biochemical pActivity 10.0); MMP1 (biochemical pActivity 8.22)
PD179689: MMP13 (biochemical pActivity 4.02); MMP12 (biochemical pActivity 4.93)
PD179688: MMP13 (biochemical pActivity 4.95); MMP12 (biochemical pActivity 5.6)
PD081215: MMP13 (biochemical pActivity 5.06); ADAM17 (cellular pActivity 7.48)
